CLRC ubiquitin ligase complex
Homo sapiens, Enrichr library Jensen COMPARTMENTS

Set type: proteins located in a subcellular compartment
Resource: http://compartments.jensenlab.org/

Genes (12):
- SUV39H1 (SUV39H1 histone lysine methyltransferase)
- KLRB1 (killer cell lectin like receptor B1)
- STC1 (stanniocalcin 1)
- SLC26A3 (solute carrier family 26 member 3)
- DCLK3 (doublecortin like kinase 3)
- AGO1 (argonaute RISC component 1)
- SPG7 (SPG7 matrix AAA peptidase subunit, paraplegin)
- CLEC1B (C-type lectin domain family 1 member B)
- PRNP (prion protein (Kanno blood group))
- CALCRL (calcitonin receptor like receptor)
- RAMP2 (receptor activity modifying protein 2)
- DICER1 (dicer 1, ribonuclease III)
